Organism: Homo sapiens
Source: DGIdb

Targets (4):
- ABCC2 (ATP binding cassette subfamily C member 2): DTC, PharmGKB
- ERVW-4 (endogenous retrovirus group W member 4): inhibitor; ChEMBL
- ABCC1 (ATP binding cassette subfamily C member 1 (ABCC1 blood group)): DTC
- ABCC3 (ATP binding cassette subfamily C member 3): DTC

Compound: EMTRICITABINE
